GO term: delta1-pyrroline-5-carboxylate synthetase (NADP+) activity
Species: Canis lupus familiaris
Database: Gene Ontology annotations
Description: Catalysis of the reaction: ATP + H+ + L-glutamate + NADPH = ADP + L-glutamate 5-semialdehyde + NADP+ + phosphate.
Identifier: GO:0017084
Synonyms: D1-pyrroline-5-carboxylate synthetase activity
Parent terms: is a oxidoreductase activity, acting on the aldehyde or oxo group of donors, NAD or NADP as acceptor
Aspect: molecular function
Evidence codes: IEA electronic annotation

Genes annotated directly (1):
- ALDH18A1 (aldehyde dehydrogenase 18 family member A1): enables, IEA
